Organism: Mus musculus
Source: RegNetwork

Targets (36):
- Acp5 (acid phosphatase 5, tartrate resistant)
- Atp2a2 (ATPase, Ca++ transporting, cardiac muscle, slow twitch 2)
- Bdnf (brain derived neurotrophic factor)
- Bmp4 (bone morphogenetic protein 4)
- Ceacam2 (CEA cell adhesion molecule 2)
- Cfh (complement component factor h)
- Chrna7 (cholinergic receptor, nicotinic, alpha polypeptide 7)
- Cited1 (Cbp/p300-interacting transactivator with Glu/Asp-rich carboxy-terminal domain 1)
- Col1a1 (collagen, type I, alpha 1)
- Cox5b (cytochrome c oxidase subunit 5B)
- Dffb (DNA fragmentation factor, beta subunit)
- Fasn (fatty acid synthase)
- Fshr (follicle stimulating hormone receptor)
- Gabbr1 (gamma-aminobutyric acid type B receptor subunit 1)
- Hgf (hepatocyte growth factor)
- Hoxb8 (homeobox B8)
- Mitf (melanogenesis associated transcription factor)
- Mt1 (metallothionein 1)
- Mxi1 (MAX interactor 1, dimerization protein)
- Myoc (myocilin)
- Nos2 (nitric oxide synthase 2, inducible)
- Oprd1 (opioid receptor, delta 1)
- Pax5 (paired box 5)
- Pdx1 (pancreatic and duodenal homeobox 1)
- Pola2 (polymerase (DNA directed), alpha 2)
- Prkaca (protein kinase, cAMP dependent, catalytic, alpha)
- Ptgs2 (prostaglandin-endoperoxide synthase 2)
- Ren1 (renin 1 structural)
- Rps14 (ribosomal protein S14)
- Slc2a5 (solute carrier family 2 (facilitated glucose transporter), member 5)
- Speg (SPEG complex locus)
- Spp1 (secreted phosphoprotein 1)
- Tff3 (trefoil factor 3, intestinal)
- Thrsp (thyroid hormone responsive)
- Tnfrsf8 (tumor necrosis factor receptor superfamily, member 8)
- Top3a (topoisomerase (DNA) III alpha)

Regulator: Usf2 (upstream transcription factor 2)
